Transcription factor: ZNF571 (zinc finger protein 571)
Species: Homo sapiens
Database: ChEA3 tissue library, upper GI
Content: genes co-expressed with the factor in samples of this tissue

Co-expressed genes (300):
ACMSD, RP11-558O12.1, CT55, AC007229.3, TAF7L, SP5, RPL30P5, OR10A5, CYCSP52, CTB-47B11.1, CORIN, VPS26BP1, PRRT3, HMGB1P9, RP11-1042B17.1, RP11-401N16.2, IGSF22, ZNF662, BCRP2, KCTD8, RP11-3B12.4, KCNE5, TMEM167A, FRMD5, PTPRN2,
ANAPC1P1, SHISA6, RPL39P28, TAF13, RP11-347J14.4, SFRP2, KIAA1755, MED17, TEX13C, DOK5, ZIC1, GOLGA2P9, ZNF878, SGCZ, NPM1P24, MIR1915HG, RP11-452D2.2, RPL23AP7, MORC1, LIN54, INO80C, INTS9, ZNF701, AD000091.3, CC2D2B,
SLC10A1, AC008155.1, BORCS8-MEF2B, ART4, LRRC73, TNFRSF19, NACAP8, KCNF1, TMEM86A, AKAP11, PADI4, FOXO1, CATSPERD, POLR3GL, RABEP2, POLK, CSPG4P12, RPL5P28, UGGT2, RP11-465N4.2, CCDC159, GPIHBP1, NUDT16L2P, ZNF665, GINS4,
AC005363.9, NOS3, EPB41L5, C2orf80, PRICKLE1, FFAR2, SRR, ZNF684, ATF7IP2, CHIC2, AC016582.2, RP11-98J23.2, KIF5C, RP11-385J1.3, TBC1D23, EHHADH, ZNF34, SCN7A, RP11-213G2.1, RP11-574F21.3, PSPN, RP11-307N16.6, TRIM68, ZNF396, CDH13,
NUDT3, NTRK3, ZKSCAN2, RP11-291L22.9, CD28, RP11-567M21.3, LARGE1, BAD, ZNF624, METTL3, PFN1P2, PLK4, GTF2IP11, SAYSD1, WNT11, RPL21P4, RP11-588L15.1, PSG5, H2BC15, RPL41P2, ZC3H6, RP11-381O7.3, RPL23AP74, CADM1, CTD-2192J16.15,
MTLN, CNGA3, LCORL, IGF2, OR2A9P, PAIP2, TSPAN5, RPP14, B3GALNT1P1, CCER2, SRRM4, GRM8, AC005189.6, MYOM3, USP51, U40455.1, RPS4XP4, PNLIPRP2, GUSBP1, WDR12, PARK7, ZNF286B, C2orf92, CHRNB2, PHACTR1,
SLC38A3, PSMA4, RBMX2P1, RP11-106E7.1, ING4, HDAC1P1, RP11-341D18.6, ZNF583, CACYBP, ZNF678, ZC3H10, ADGRD2, CENPBD2P, REV3L, NFATC4, RP5-1000K24.2, TXNDC17, TMEM39A, AC067945.3, R3HDM2P2, G6PC2, ANKRD46, BTG1, RP11-172F4.2, ATP2B1,
TRAPPC2, BRDT, SLC19A1, TMEM265, RBM46, KNG1, HMBOX1, ATPAF2, FOXD1, CEP41, NDUFA3, DHRS1, COL24A1, MYADM, ACAD10, SIAH1, CNNM1, ZCCHC18, OSTN, WFDC1, GLYAT, MIX23P3, ALDH8A1, RP11-744K17.8, TIMM8A,
BMI1, CCDC150, RPL7P19, EPHA4, PAEP, RFXAP, CKS1BP7, AC159540.14, SRGAP2D, PRXL2C, CEP19, FOXD3, FOXN3, FIBIN, RP11-434D12.1, UBL7, PBRM1, RPS4XP20, SHISA8, ZBED3, RP11-288H12.3, ACVR2B, STAU2, ZNF382, EEF2KMT,
C6orf163, RP11-123K3.4, KRTAP5-11, ZNF200, RPS6KB1, CDKL5, DLG4, HSPA1A, ATP5MC1P6, TBC1D32, RPL10L, ZNF814, TPTEP1, GLIS2, DCAKD, RPL35AP26, ZNF630, TMEM132B, TBC1D12, DPY19L2, KLHL32, RPS9P1, SNHG33, SLC17A5, TMEM214,
RARA, RUNX1, LRRC8B, HNRNPA1P16, NKAPP1, RALYL, TCHH, RPL21P3, RFLNB, THEM4, SLC7A3, PDCD6IPP2, VIRMA, PCDHB11, SNUPN, NDUFB1, ARHGAP11B, SLC39A11, SPDYE15, ZNF418, CADM3, SRM, OTOA, PTPRQ, CDH6,
ZNF839, TSSK3, LILRA4, MIGA1, COL6A5, RYBP, ATP5PF, FAM111A, EEF1A1P30, RP11-29O13.1, ZNF154, GSTZ1, RRP8, FAM184A, GRIA2, LZTS2, PIGN, KLKP1, EGFL6, FAM227A, MMS22L, SLC71A3P, VDAC1P8, NOVA1, FAM216A
